Organism: Homo sapiens
Source: DGIdb

Targets (4):
- CHRM3 (cholinergic receptor muscarinic 3): inhibitor; ChEMBL
- CHRM2 (cholinergic receptor muscarinic 2): inhibitor; ChEMBL
- CHRM5 (cholinergic receptor muscarinic 5): TTD
- CHRM1 (cholinergic receptor muscarinic 1): TEND, TdgClinicalTrial

Compound: TROSPIUM
